# skeletal muscle thin filament assembly

Organism: Caenorhabditis elegans
Source: Gene Ontology annotations
Aspect: biological process
Evidence codes: IMP mutant phenotype

The aggregation, arrangement and bonding together of proteins to form the actin-based thin filaments of myofibrils in skeletal muscle.

Genes annotated directly (3):
- pat-10 (EF-hand domain-containing protein): involved in, IMP PMID:9113409
- F53E2.2 (Actin-depolymerizing factor 1): involved in, IMP PMID:10225951; IMP PMID:23071450
- unc-78 (Actin-interacting protein 1): involved in, IMP PMID:11257131

Identifier: GO:0030240
Parent terms: is a actin filament organization; part of skeletal myofibril assembly
